Organism: Mus musculus
Source: Alliance of Genome Resources curated wild-type expression
Aspect: anatomical structure

Genes expressed here (46):
- Gfap (glial fibrillary acidic protein): (TS28, immunohistochemistry) PMID:30759972
- Elmo2 (engulfment and cell motility 2): (TS28, RNA in situ) PMID:31521773
- Cd24a (CD24a antigen): (TS28, immunohistochemistry) PMID:25883935
- Fzd6 (frizzled class receptor 6): (TS27, RT-PCR) PMID:28746879; (TS28, immunohistochemistry) PMID:28746879; 2 more
- Nes (nestin): (TS28, immunohistochemistry) PMID:24260314
- E2f4 (E2F transcription factor 4): (TS28, immunohistochemistry) PMID:17383628
- Slc1a3 (solute carrier family 1 (glial high affinity glutamate transporter), member 3): (TS28, immunohistochemistry) PMID:30759972
- Naa25 (N(alpha)-acetyltransferase 25, NatB auxiliary subunit): (TS26, immunohistochemistry) PMID:22101279
- Naa20 (N(alpha)-acetyltransferase 20, NatB catalytic subunit): (TS26, immunohistochemistry) PMID:22101279
- Crnde (colorectal neoplasia differentially expressed, non-protein coding): (TS28, knock-in reporter) PMID:26034286
- Abca1 (ATP-binding cassette, sub-family A member 1): (TS23, RNA in situ) PMID:8617198
- Efhc1 (EF-hand domain (C-terminal) containing 1): (TS28, immunohistochemistry) PMID:29539279
- Fgfr4 (fibroblast growth factor receptor 4): (TS20, immunohistochemistry) PMID:12644244
- Tspyl2 (TSPY-like 2): (TS28, immunohistochemistry) PMID:16374801
- Crocc (ciliary rootlet coiled-coil, rootletin): (TS28, immunohistochemistry) PMID:12427867
- Fgfr2 (fibroblast growth factor receptor 2): (TS23, immunohistochemistry) PMID:12644244
- Sybu (syntabulin (syntaxin-interacting)): (TS22, immunohistochemistry) PMID:16750881
- Perl: (TS28, knock-in reporter) PMID:26034286
- Rnd3 (Rho family GTPase 3): (TS28, immunohistochemistry) PMID:23630292
- Zeb2 (zinc finger E-box binding homeobox 2): (TS28, RNA in situ) PMID:15006694
- Trim71 (tripartite motif-containing 71): (TS28, knock-in reporter) PMID:25883935; (TS28, immunohistochemistry) PMID:25883935
- Atxn3 (ataxin 3): (TS28, immunohistochemistry) PMID:15233999
- Sirt1 (sirtuin 1): (TS28, immunohistochemistry) PMID:17197703
- Ckap2l (cytoskeleton associated protein 2-like): (TS28, immunohistochemistry) PMID:24260314
- Anks1 (ankyrin repeat and SAM domain containing 1): (TS24, knock-in reporter) PMID:30759972; (TS28, knock-in reporter) PMID:30759972; 1 more
- Prom1 (prominin 1): (TS28, immunohistochemistry) PMID:25883935
- Dkk3 (dickkopf WNT signaling pathway inhibitor 3): (TS28, RNA in situ) PMID:15527894; (TS23, RNA in situ) PMID:15527894
- Ccdc88c (coiled-coil domain containing 88C): (TS27, knock-in reporter) PMID:28746879; (TS28, immunohistochemistry) PMID:28746879; 5 more
- Ntn1 (netrin 1): (TS28, knock-in reporter) PMID:21545793
- Msi1 (musashi RNA-binding protein 1): (TS28, immunohistochemistry) PMID:11588182
- Foxj1 (forkhead box J1): (TS28, RT-PCR) PMID:28746879; (TS26, immunohistochemistry) PMID:39557142; 3 more
- Rai1 (retinoic acid induced 1): (TS28, knock-in reporter) PMID:17517686
- Ntrk2 (neurotrophic tyrosine kinase, receptor, type 2): (TS28, RNA in situ) PMID:2171894
- Elmo3 (engulfment and cell motility 3): (TS28, RNA in situ) PMID:31521773
- Ctnnb1 (catenin beta 1): (TS27, immunohistochemistry) PMID:28746879; (TS28, immunohistochemistry) PMID:25883935; 1 more
- Ddo (D-aspartate oxidase): (TS27, RNA in situ) PMID:26961959
- Dmd (dystrophin, muscular dystrophy): (TS27, RNA in situ) PMID:7987307
- S100b (S100 protein, beta polypeptide, neural): (TS28, immunohistochemistry) PMID:30759972; (TS28, immunohistochemistry) PMID:25883935; 1 more
- Tead1 (TEA domain family member 1): (TS26, immunohistochemistry) PMID:39557142; (TS28, immunohistochemistry) PMID:39557142
- Cilk1 (ciliogenesis associated kinase 1): (TS28, immunohistochemistry) PMID:29539279
- Dvl2 (dishevelled segment polarity protein 2): (TS28, immunohistochemistry) PMID:28746879
- Timp2 (tissue inhibitor of metalloproteinase 2): (TS22, RNA in situ) PMID:9285822
- Slc2a4 (solute carrier family 2 (facilitated glucose transporter), member 4): (TS28, RNA in situ) PMID:10965149
- Aqp4 (aquaporin 4): (TS28, immunohistochemistry) PMID:36769371; (TS28, RNA in situ) PMID:36769371
- Fzd3 (frizzled class receptor 3): (TS28, western) PMID:28746879; (TS28, RT-PCR) PMID:28746879; 1 more
- Sparc (secreted acidic cysteine rich glycoprotein): (TS28, immunohistochemistry) PMID:18366138

Structure: lateral ventricle ependyma
Identifier: EMAPA:35488
Parent terms: is a ventricle ependyma; part of lateral ventricle
